# TG(18:2(9Z,12Z)/20:5(5Z,8Z,11Z,14Z,17Z)/22:2(13Z,16Z))

Organism: Homo sapiens
Source: Harmonizome dataset HMDB Metabolites of Enzymes
Set type: metabolite
Association: protein-metabolite associations by manual literature curation
Measurement: association by literature curation

Genes (34):
PNLIPRP1, LIPC, LIPG, APOB, CPT1B, CEL, APOE, CD36, CPT1A, APOA1, LIPE, PNPLA4, MOGAT2, MOGAT3, P4HB, PNPLA3, PNLIP, APOA4, CES1, LIPA, DGAT1, LIPF, CPT2, DGAT2, SLC27A1,
MTTP, CETP, APOA5, PLB1, MGLL, LPL, MOGAT1, APOC3, PNLIPRP2

Link: http://www.hmdb.ca/metabolites/HMDB52791
